Organism: Homo sapiens
Source: Enrichr library Elsevier Pathway Collection
Set type: genes taking part in a curated pathway
Resource: http://www.transgene.ru/disease-pathways/

Genes (9):
- ANGPT4 (angiopoietin 4)
- TEK (TEK receptor tyrosine kinase)
- ANGPT1 (angiopoietin 1)
- ANGPTL1 (angiopoietin like 1)
- PDPK1 (3-phosphoinositide dependent protein kinase 1)
- AKT1 (AKT serine/threonine kinase 1)
- ANGPT2 (angiopoietin 2)
- FOXO3 (forkhead box O3)
- FOXO1 (forkhead box O1)

Gene set: AngiopoietinR -> FOXO Signaling
